Disease: autosomal recessive spinocerebellar ataxia 13
Species: Xenopus tropicalis
Database: Alliance of Genome Resources disease annotations
Description: An autosomal recessive cerebellar ataxia that is characterized by delayed psychomotor development beginning in infancy and that has material basis in homozygous mutation in the GRM1 gene on chromosome 6q24.
Identifier: DOID:0080062
Synonyms: SCAR13
Parent terms: is a autosomal recessive cerebellar ataxia
Evidence codes: IEA electronic annotation

Associated genes (1):
- grm1 (glutamate receptor, metabotropic 1): implicated via orthology, IEA based on GRM1 (Hsa), Grm1 (Mmu)
